Set: N-Acetyl-L-aspartic acid
Species: Homo sapiens
Database: Harmonizome dataset HMDB Metabolites of Enzymes
Description: An N-acyl-L-aspartic acid in which the acyl group is specified as acetyl. (Chemical Entities of Biological Interest Ontology, CHEBI_21547)
Link: http://www.hmdb.ca/metabolites/HMDB00812
Set type: metabolite
Association: protein-metabolite associations by manual literature curation
Measurement: association by literature curation

Genes (8):
- GLYAT (glycine-N-acyltransferase)
- ACY3 (aminoacylase 3)
- RIMKLA (ribosomal modification protein rimK like family member A)
- ASPA (aspartoacylase)
- ASPNAT (aspartate N-acetyltransferase)
- RIMKLB (ribosomal modification protein rimK like family member B)
- GLYATL1 (glycine-N-acyltransferase like 1)
- GLYATL2 (glycine-N-acyltransferase like 2)
